# Signaling by NOTCH1 HD+PEST Domain Mutants in Cancer

Organism: Homo sapiens
Source: miEAA, miRPathDB Reactome mature

microRNAs (21):
- hsa-miR-30c-5p
- hsa-miR-449a
- hsa-miR-30a-3p
- hsa-miR-653-5p
- hsa-miR-100-5p
- hsa-miR-429
- hsa-miR-145-5p
- hsa-miR-3678-3p
- hsa-miR-92a-1-5p
- hsa-miR-615-3p
- hsa-miR-140-5p
- hsa-miR-451a
- hsa-miR-92a-3p
- hsa-miR-2681-5p
- hsa-miR-6716-5p
- hsa-miR-410-3p
- hsa-miR-200c-3p
- hsa-miR-675-5p
- hsa-miR-130a-3p
- hsa-miR-1203
- hsa-miR-34a-3p
